# mitotic spindle

Organism: Gallus gallus
Source: Gene Ontology annotations
Aspect: cellular component
Evidence codes: IBA biological aspect of ancestor; IEA electronic annotation; ISS sequence or structural similarity

A spindle that forms as part of mitosis. Mitotic and meiotic spindles contain distinctive complements of proteins associated with microtubules.

Genes annotated directly (6):
- CDC42 (cell division cycle 42): located in, ISS; IEA
- EML3 (EMAP like 3): colocalizes with, IBA | located in, IEA
- LIMK2 (LIM domain kinase 2): located in, ISS
- NUDC (nuclear distribution C, dynein complex regulator): located in, IEA; ISS
- NUSAP1 (nucleolar and spindle associated protein 1): is active in, IBA; IEA
- WNK1 (WNK lysine deficient protein kinase 1): is active in, IEA

Genes annotated directly: located in, IEA (49):
AAAS, AGBL5, ANAPC7, BIRC6, CAMSAP1, CAPG, CCDC117, CCSAP, CDC16, CDC27, CENPE, CLTC, CUL3, DCDC2, DLGAP5, ECT2, EML4, EPB41, FAM161A, FLCN, HDAC3, HECW2, HNRNPU, KATNAL1, KIF23,
KLHL4, LSM14A, MAD2L1, NCOR1, NEDD9, NEIL2, NIN, NUDCD2, NUMA1, NUP62CL, PARP4, PKHD1, RACGAP1, RTRAF, SHCBP1, SIRT2, SKA3, TADA2A, TADA3, TBCK, TPR, TUBB1, TUBB3, YEATS2

Genes annotated directly: is active in, IBA (12):
- ESPL1 (extra spindle pole bodies like 1, separase)
- CDC14B (cell division cycle 14B)
- HAUS3 (HAUS augmin-like complex, subunit 3)
- LOC121108481 (spindle and kinetochore-associated protein 1-like)
- CKAP2L (cytoskeleton associated protein 2 like)
- KIF11 (kinesin family member 11)
- KNSTRN (kinetochore-localized astrin/SPAG5 binding protein)
- SKA1 (spindle and kinetochore associated complex subunit 1)
- KIF20B (kinesin family member 20B)
- CDC14A (cell division cycle 14A)
- LOC101751348 (HAUS augmin-like complex subunit 3-like)
- CLASP2 (cytoplasmic linker associated protein 2)

Genes annotated directly: is active in, IBA | located in, IEA (4):
KLHL22 EFHC1 SPOUT1 TPX2

Further genes annotated to more specific terms (33):
- ASPM (abnormal spindle microtubule assembly)
- RMDN1 (regulator of microtubule dynamics 1)
- NSMCE1 (NSE1 homolog, SMC5-SMC6 complex component)
- GIT1 (G protein-coupled receptor kinase interacting ArfGAP 1)
- KIF18B (kinesin family member 18B)
- HAUS1 (HAUS augmin like complex subunit 1)
- HAUS2 (HAUS augmin like complex subunit 2)
- FAM83D (family with sequence similarity 83, member D)
- PRC1 (protein regulator of cytokinesis 1)
- KIF18A (kinesin family member 18A)
- TNKS (tankyrase)
- BCCIP (BRCA2 and CDKN1A interacting protein)
- LOC429032 (rac GTPase-activating protein 1-like)
- SMC3 (structural maintenance of chromosomes 3)
- CNTRL (centriolin)
- CTTN (cortactin)
- HAUS6 (HAUS augmin like complex subunit 6)
- MAPRE3 (microtubule associated protein RP/EB family member 3)
- CDK5RAP2 (CDK5 regulatory subunit associated protein 2)
- HAUS8 (HAUS augmin like complex subunit 8)
- MAPRE1 (microtubule associated protein RP/EB family member 1)
- MAP1S (microtubule associated protein 1S)
- KATNA1 (katanin catalytic subunit A1)
- RCC2 (regulator of chromosome condensation 2)
- SMC6 (structural maintenance of chromosomes 6)
- HSF1 (heat shock transcription factor 1)
- RMDN3 (regulator of microtubule dynamics 3)
- RAE1 (ribonucleic acid export 1)
- PLK1 (polo like kinase 1)
- MAP10 (microtubule associated protein 10)
- WDR62 (WD repeat domain 62)
- STAG2 (stromal antigen 2)
- AURKB (aurora kinase B)

Identifier: GO:0072686
Parent terms: is a spindle
Child terms with annotated genes: mitotic spindle astral microtubule (6); centralspindlin complex (3); mitotic spindle pole (25); mitotic spindle midzone (10); mitotic spindle microtubule (10)
